Organism: Homo sapiens
Source: miEAA, TransmiR Transcription factors precursor

microRNAs (1):
- hsa-mir-4485

microRNA set: SMARCA1
